ZNF302 (zinc finger protein 302)
Homo sapiens, TransmiR v3, ChIP-seq

Level 1: binding at a predicted promoter (1):
hsa-mir-12136

Level 2: binding at a promoter supported by high-throughput data (1):
hsa-mir-6866
